Cell type: Stromal progenitor cell, Embryo
Species: Homo sapiens
Database: CellMarker 2.0
Papers: Single-Cell RNA Sequencing of Human Embryonic Stem Cell Differentiation Delineates Adverse Effects of Nicotine on Embryonic Development. Stem cell reports 2019 (PMID 30827876)
Tissue: Embryo
Condition: normal

Marker genes (2):
- COL2A1 (collagen type II alpha 1 chain): experiment (PMID 30827876)
- SFRP2 (secreted frizzled related protein 2): experiment (PMID 30827876)
